Organism: Homo sapiens
Source: Harmonizome dataset HMDB Metabolites of Enzymes
Set type: metabolite
Association: protein-metabolite associations by manual literature curation
Measurement: association by literature curation

Genes (34):
- APOA1 (apolipoprotein A1)
- APOA4 (apolipoprotein A4)
- APOA5 (apolipoprotein A5)
- APOB (apolipoprotein B)
- APOC3 (apolipoprotein C3)
- APOE (apolipoprotein E)
- CD36 (CD36 molecule (CD36 blood group))
- CEL (carboxyl ester lipase)
- CES1 (carboxylesterase 1)
- CETP (cholesteryl ester transfer protein)
- CPT1A (carnitine palmitoyltransferase 1A)
- CPT1B (carnitine palmitoyltransferase 1B)
- CPT2 (carnitine palmitoyltransferase 2)
- DGAT1 (diacylglycerol O-acyltransferase 1)
- DGAT2 (diacylglycerol O-acyltransferase 2)
- LIPA (lipase A, lysosomal acid type)
- LIPC (lipase C, hepatic type)
- LIPE (lipase E, hormone sensitive type)
- LIPF (lipase F, gastric type)
- LIPG (lipase G, endothelial type)
- LPL (lipoprotein lipase)
- MGLL (monoglyceride lipase)
- MOGAT1 (monoacylglycerol O-acyltransferase 1)
- MOGAT2 (monoacylglycerol O-acyltransferase 2)
- MOGAT3 (monoacylglycerol O-acyltransferase 3)
- MTTP (microsomal triglyceride transfer protein)
- P4HB (prolyl 4-hydroxylase subunit beta)
- PLB1 (phospholipase B1)
- PNLIP (pancreatic lipase)
- PNLIPRP1 (pancreatic lipase related protein 1)
- PNLIPRP2 (pancreatic lipase related protein 2 (gene/pseudogene))
- PNPLA3 (patatin like domain 3, 1-acylglycerol-3-phosphate O-acyltransferase)
- PNPLA4 (patatin like domain 4, phospholipase and triacylglycerol lipase)
- SLC27A1 (solute carrier family 27 member 1)

Gene set: TG(22:1(13Z)/20:3n6/20:2n6)
Link: http://www.hmdb.ca/metabolites/HMDB51718
